# BIOCARTA_MEF2D_PATHWAY

Organism: Homo sapiens
Source: MSigDB C2, Enrichment Map gene sets

Genes (13):
EP300 MEF2D NFATC2 PPP3CA CAPNS2 CALM1 NFATC1 PRKCA PPP3CC HDAC1 PRKCB CABIN1 HDAC2
